Hemorrhoids
Homo sapiens, Enrichr library MAGMA Drugs and Diseases

Set type: genes mapped to variants associated with a trait
Resource: https://github.com/nybell/drugsets/tree/main/DATA/GENESETS

Genes (14):
PIK3CG ADRA1A HSPA4 VWF DRD2 ADRA1D BAX ITGAM FGF2 NOS1 ADRA1B DRD1 ADRB2 NTRK1
